Curated Gene Ontology annotations of one organism
Evidence codes: ISS sequence or structural similarity

axon (cellular component, GO:0030424)
- N311_05537 (G-protein coupled receptors family 1 profile domain-containing protein): located in, ISS

bicellular tight junction (cellular component, GO:0005923)
- N311_09991 (Alpha-actinin-1): located in, ISS

brush border (cellular component, GO:0005903)
- N311_11231 (Vinculin): located in, ISS

cell leading edge (cellular component, GO:0031252)
- N311_09991: located in, ISS

cytoplasm (cellular component, GO:0005737)
- N311_00548 (superoxide dismutase): located in, ISS (part of pigmented layer of retina; part of outer plexiform layer of retina; part of retinal ganglion cell; part of camera-type eye photoreceptor cell)
- N311_03577 (Tyrosine 3-monooxygenase): located in, ISS (part of adrenal medulla)
- N311_02435 (Histidine kinase/HSP90-like ATPase domain-containing protein): located in, ISS

dense body (cellular component, GO:0097433)
- N311_09991: located in, ISS

extracellular region (cellular component, GO:0005576)
- N311_04071 (Thyroglobulin type-1 domain-containing protein): located in, ISS
- N311_07338 (Ribosome receptor lysine/proline rich domain-containing protein): located in, ISS

focal adhesion (cellular component, GO:0005925)
- N311_09991: located in, ISS
- N311_09620 (Paxillin): located in, ISS

inner dense plaque of desmosome (cellular component, GO:0090637)
- N311_09991: located in, ISS
- N311_11231: located in, ISS

lamellipodium (cellular component, GO:0030027)
- N311_09991: located in, ISS

lateral plasma membrane (cellular component, GO:0016328)
- N311_09991: located in, ISS

nucleus (cellular component, GO:0005634)
- N311_11845 (c-SKI SMAD4-binding domain-containing protein): located in, ISS
- N311_03080 (Prospero domain-containing protein): located in, ISS
- N311_02435: located in, ISS
- N311_06121 (Ski oncogene): located in, ISS

outer dense plaque of desmosome (cellular component, GO:0090636)
- N311_09991: located in, ISS
- N311_11231: located in, ISS

perikaryon (cellular component, GO:0043204)
- N311_05537: located in, ISS

perinuclear region of cytoplasm (cellular component, GO:0048471)
- N311_07338: located in, ISS

plasma membrane (cellular component, GO:0005886)
- N311_02578 (Protein kinase C alpha type): located in, ISS
- N311_04408 (G-protein coupled receptors family 1 profile domain-containing protein): located in, ISS
- N311_11231: located in, ISS

sarcolemma (cellular component, GO:0042383)
- N311_09991: located in, ISS

secretory granule (cellular component, GO:0030141)
- N311_07338: located in, ISS

smooth muscle dense body (cellular component, GO:0030486)
- N311_09991: located in, ISS

stress fiber (cellular component, GO:0001725)
- N311_09991: located in, ISS
- N311_09620: located in, ISS

terminal web (cellular component, GO:1990357)
- N311_09991: located in, ISS
- N311_11231: located in, ISS

transcription regulator complex (cellular component, GO:0005667)
- N311_11845: part of, ISS
- N311_06121: part of, ISS

zonula adherens (cellular component, GO:0005915)
- N311_09991: located in, ISS
- N311_11231: located in, ISS

DNA binding, bending (molecular function, GO:0008301)
- N311_02491 (HMG box domain-containing protein): enables, ISS
- N311_03695 (High mobility group protein B3): enables, ISS

DNA-binding transcription factor binding (molecular function, GO:0140297)
- N311_11845: enables, ISS
- N311_06121: enables, ISS

G protein-coupled photoreceptor activity (molecular function, GO:0008020)
- N311_05537: enables, ISS

G protein-coupled receptor activity (molecular function, GO:0004930)
- N311_04408: enables, ISS

alpha-actinin binding (molecular function, GO:0051393)
- N311_09991: enables, ISS

bubble DNA binding (molecular function, GO:0000405)
- N311_02491: enables, ISS

calcium ion binding (molecular function, GO:0005509)
- N311_12956 (Troponin C, slow skeletal and cardiac muscles): enables, ISS

carbon monoxide binding (molecular function, GO:0070025)
- N311_00548: enables, ISS

choline O-acetyltransferase activity (molecular function, GO:0004102)
- N311_10318 (Choline O-acetyltransferase): enables, ISS

four-way junction DNA binding (molecular function, GO:0000400)
- N311_02491: enables, ISS
- N311_03695: enables, ISS

oxygen binding (molecular function, GO:0019825)
- N311_00548: enables, ISS

peptide hormone binding (molecular function, GO:0017046)
- N311_04408: enables, ISS

protein domain specific binding (molecular function, GO:0019904)
- N311_11845: enables, ISS
- N311_06121: enables, ISS

protein homodimerization activity (molecular function, GO:0042803)
- N311_11845: enables, ISS
- N311_06121: enables, ISS
- N311_09991: enables, ISS

sequence-specific DNA binding (molecular function, GO:0043565)
- N311_11845: enables, ISS
- N311_06121: enables, ISS

supercoiled DNA binding (molecular function, GO:0097100)
- N311_02491: enables, ISS

transmembrane signaling receptor activity (molecular function, GO:0004888)
- N311_04408: enables, ISS

tyrosine 3-monooxygenase activity (molecular function, GO:0004511)
- N311_03577: enables, ISS

vinculin binding (molecular function, GO:0017166)
- N311_09991: enables, ISS
- N311_09620: enables, ISS

DNA geometric change (biological process, GO:0032392)
- N311_02491: involved in, ISS
- N311_03695: involved in, ISS

absorption of visible light (biological process, GO:0016038)
- N311_05933 (Rhodopsin): involved in, ISS

activation of GTPase activity (biological process, GO:0090630)
- N311_01730 (Syndecan): involved in, ISS

calcium-mediated signaling (biological process, GO:0019722)
- N311_04408: involved in, ISS

cellular response to light stimulus (biological process, GO:0071482)
- N311_05537: involved in, ISS

courtship behavior (biological process, GO:0007619)
- N311_03577: involved in, ISS

epithelial to mesenchymal transition involved in endocardial cushion formation (biological process, GO:0003198)
- N311_07338: involved in, ISS

grooming behavior (biological process, GO:0007625)
- N311_03577: involved in, ISS

light absorption (biological process, GO:0016037)
- N311_05933: involved in, ISS

negative regulation of DNA-templated transcription (biological process, GO:0045892)
- N311_11845: involved in, ISS

negative regulation of gene expression (biological process, GO:0010629)
- N311_01210 (Hepatocyte growth factor): involved in, ISS (occurs in skeletal muscle satellite cell); involved in, ISS

negative regulation of satellite cell differentiation (biological process, GO:1902725)
- N311_01730: involved in, ISS
- N311_01210: involved in, ISS

negative regulation of skeletal muscle satellite cell proliferation (biological process, GO:1902723)
- N311_01730: involved in, ISS

phototransduction, visible light (biological process, GO:0007603)
- N311_05537: involved in, ISS

positive regulation of gene expression (biological process, GO:0010628)
- N311_01210: involved in, ISS (occurs in skeletal muscle satellite cell); involved in, ISS

positive regulation of protein localization to plasma membrane (biological process, GO:1903078)
- N311_01730: involved in, ISS

positive regulation of protein phosphorylation (biological process, GO:0001934)
- N311_01210: involved in, ISS (occurs in skeletal muscle satellite cell)

positive regulation of protein tyrosine kinase activity (biological process, GO:0061098)
- N311_01730: involved in, ISS

positive regulation of skeletal muscle satellite cell proliferation (biological process, GO:1902724)
- N311_01210: involved in, ISS

regulation of protein localization to plasma membrane (biological process, GO:1903076)
- N311_01730: involved in, ISS

response to antibiotic (biological process, GO:0046677)
- N311_02435: involved in, ISS

response to cold (biological process, GO:0009409)
- N311_02435: involved in, ISS
- N311_10473 (Heat shock 70 kDa protein): involved in, ISS

response to growth hormone (biological process, GO:0060416)
- N311_03577: involved in, ISS (occurs in brain)
- N311_10318: involved in, ISS (occurs in cholinergic neuron; occurs in spinal cord)

response to heat (biological process, GO:0009408)
- N311_02435: involved in, ISS
- N311_10473: involved in, ISS

sarcomere organization (biological process, GO:0045214)
- N311_09991: involved in, ISS (occurs in skeletal muscle myoblast)

skeletal muscle fiber development (biological process, GO:0048741)
- N311_09991: involved in, ISS (occurs in skeletal muscle myoblast)

skeletal muscle satellite cell migration (biological process, GO:1902766)
- N311_01730: involved in, ISS

social behavior (biological process, GO:0035176)
- N311_03577: involved in, ISS

vocalization behavior (biological process, GO:0071625)
- N311_03577: involved in, ISS

wound healing, spreading of cells (biological process, GO:0044319)
- N311_01730: involved in, ISS

Organism: Apaloderma vittatum
